# CTSL2

Organism: Homo sapiens
Source: Enrichr library BioPlex 2017
Set type: proteins that physically interact with the named protein or belong to its complex
Resource: http://bioplex.hms.harvard.edu/

Genes (19):
- DDX19B (DEAD-box helicase 19B)
- FTH1 (ferritin heavy chain 1)
- NPPA (natriuretic peptide A)
- CTSL (cathepsin L)
- CTSK (cathepsin K)
- KIR3DS1 (killer cell immunoglobulin like receptor, three Ig domains and short cytoplasmic tail 1)
- KNG1 (kininogen 1)
- DEFA1 (defensin alpha 1)
- ZSCAN12 (zinc finger and SCAN domain containing 12)
- ZIC1 (Zic family zinc finger 1)
- CST1 (cystatin SN)
- MMRN1 (multimerin 1)
- RBFOX1 (RNA binding fox-1 homolog 1)
- TBC1D22B (TBC1 domain family member 22B)
- VNN2 (vanin 2)
- PLK2 (polo like kinase 2)
- DNAAF19 (dynein axonemal assembly factor 19)
- GINM1 (glycosylated integral membrane protein 1)
- L2HGDH (L-2-hydroxyglutarate dehydrogenase)
